# Regulation of Small Molecule Metabolic Process (GO:0062012)

Organism: Homo sapiens
Source: Enrichr library GO Biological Process 2026
Set type: genes annotated to a Gene Ontology biological process
Resource: http://www.geneontology.org/

Genes (36):
ABCG1, ACADL, ACADVL, ADIPOQ, ADIPOR1, APOE, ARV1, BCKDK, CAV1, CES1, CLN3, CYP7A1, DGKQ, EPHX2, FGFR4, FMO5, FOXK1, FOXK2, GNB3, LRRC58, MLYCD, NR1H4, PANK2, PDK1, PDK2,
PDK3, PDK4, PPARA, PRKAG2, PRKN, RORA, RORC, SIRT1, SIRT5, TTC39B, ZFP92
